PD169434
Homo sapiens, Probes & Drugs

Targets (19):
- PSMA6 (proteasome 20S subunit alpha 6): biochemical pActivity 8.02
- PSMB9 (proteasome 20S subunit beta 9): biochemical pActivity 8.02
- PSMB1 (proteasome 20S subunit beta 1): biochemical pActivity 8.02
- PSMB8 (proteasome 20S subunit beta 8): biochemical pActivity 8.02
- PSMA7 (proteasome 20S subunit alpha 7): biochemical pActivity 8.02
- PSMB4 (proteasome 20S subunit beta 4): biochemical pActivity 8.02
- PSMA8 (proteasome 20S subunit alpha 8): biochemical pActivity 8.02
- PSMA5 (proteasome 20S subunit alpha 5): biochemical pActivity 8.02
- PSMB10 (proteasome 20S subunit beta 10): biochemical pActivity 8.02
- PSMB7 (proteasome 20S subunit beta 7): biochemical pActivity 8.02
- PSMB2 (proteasome 20S subunit beta 2): covalent; biochemical pActivity 8.02
- PSMB6 (proteasome 20S subunit beta 6): biochemical pActivity 8.02
- PSMA1 (proteasome 20S subunit alpha 1): biochemical pActivity 8.02
- PSMB3 (proteasome 20S subunit beta 3): biochemical pActivity 8.02
- PSMA2 (proteasome 20S subunit alpha 2): biochemical pActivity 8.02
- PSMA3 (proteasome 20S subunit alpha 3): biochemical pActivity 8.02
- PSMB5 (proteasome 20S subunit beta 5): biochemical pActivity 8.02
- PSMA4 (proteasome 20S subunit alpha 4): biochemical pActivity 8.02
- PSMB11 (proteasome subunit beta 11): biochemical pActivity 8.02
